Organism: Homo sapiens
Source: Enrichr library Jensen COMPARTMENTS
Set type: proteins located in a subcellular compartment
Resource: http://compartments.jensenlab.org/

Genes (26):
18S, BMS1, DCAF13, MPHOSPH10, MTREX, NAT10, NOL10, NOLC1, NUCLEOLIN, PDCD11, POLI, POLR1E, PWP2, RCL1, RRP36, TCOF1, UBTF, UTP15, UTP18, UTP20, UTP3, UTP4, WDR36, WDR43, WDR46,
XRN2

Gene set: t-UTP complex
